Timp3
Rattus norvegicus, miEAA, miRTarBase mature

microRNAs (2):
- rno-miR-222-3p
- rno-miR-21-5p
